Organism: Homo sapiens
Source: CellMarker 2.0
Tissue: Pluripotent stem cell
Condition: normal

Marker genes (3):
- ANPEP (alanyl aminopeptidase, membrane): reported as CD13; experiment (PMID 24504953)
- FCGR3B (Fc gamma receptor IIIb): reported as CD16b; experiment (PMID 24504953)
- PTPRC (protein tyrosine phosphatase receptor type C): reported as CD45; experiment (PMID 24504953)

Cell type: Neutrophil, Pluripotent stem cell
Cell Ontology: CL:0000775
Papers: Generation of functionally mature neutrophils from induced pluripotent stem cells. Methods in molecular biology (Clifton, N.J.) 2014 (PMID 24504953)
